PARAROSANILINE
Homo sapiens, DGIdb

Targets (11):
- APP (amyloid beta precursor protein): DTC
- ATXN2 (ataxin 2): DTC
- CYP2D6 (cytochrome P450 family 2 subfamily D member 6 (gene/pseudogene)): DTC
- CYP3A4 (cytochrome P450 family 3 subfamily A member 4): DTC
- HIF1A (hypoxia inducible factor 1 subunit alpha): DTC
- IDH1 (isocitrate dehydrogenase (NADP(+)) 1): DTC
- KDM4A (lysine demethylase 4A): DTC
- MAPT (microtubule associated protein tau): DTC
- NFE2L2 (NFE2 like bZIP transcription factor 2): DTC
- RACGAP1 (Rac GTPase activating protein 1): DTC
- SNCA (synuclein alpha): DTC
